Organism: Xenopus laevis
Source: Gene Ontology annotations
Aspect: biological process
Evidence codes: ISS sequence or structural similarity

Genes annotated directly (1):
- app.L (amyloid beta precursor protein L homeolog): acts upstream of or within, ISS

Further genes annotated to more specific terms (8):
srpx2.L, ctnna2.L, cdk5.L, grid2.S, ephb1.S, vps35.L, efna1.S, vps35.S

GO term: regulation of synapse structure or activity
Any process that modulates the physical form or the activity of a synapse, the junction between a neuron and a target (neuron, muscle, or secretory cell).
Identifier: GO:0050803
Parent terms: is a regulation of biological quality
Child terms with annotated genes: regulation of synapse organization (8)
